Relations of Homo sapiens NRDE2 in MSigDB transcription factor motif sets, through Pathway Commons

NRDE2 has its expression controlled by MEF2A.